Huntingtons disease
Homo sapiens, PTMsigDB

Category: disease-associated sites curated by PhosphoSitePlus

Proteins with sites that go up (3):
- TP53 (tumor protein p53): S46 up; PMID 22011578
- DPYSL2 (dihydropyrimidinase like 2): S522 up; T509 up; T514 up; PMID 34831395
- ELK1 (ETS transcription factor ELK1): T417 up; PMID 20126313

Proteins with sites that go down (2):
- CASP6 (caspase 6): S257 down; C264a down; C277a down; PMID 22433863
- UBTF (upstream binding transcription factor): K352-ac down

Proteins with sites that go both ways (1):
- HTT (huntingtin): T3 down; S13 down; S16 down; S1862 up; S2114 up; T2335 up; S419 down; S432 up; S1199 up; S1179 up; S1874 up; K9-sm up; K6-sm up; K15-sm up; PMID 29162692, 20064390, 32757223, 32668197, 18772195, 24841383
